Organism: Mus musculus
Source: Alliance of Genome Resources disease annotations
Evidence codes: IEA electronic annotation; TAS traceable author statement

Associated genes (2):
- Grhl3 (grainyhead like transcription factor 3): implicated via orthology, IEA based on GRHL3 (Hsa) | implicated, TAS (Grhl3<tm1Bogi>) PMID:24360809
- Irf6 (interferon regulatory factor 6): implicated, TAS (Irf6<clft1>) PMID:20196077 | implicated via orthology, IEA based on IRF6 (Hsa)

Disease: Van der Woude syndrome
A syndrome characterized by the combination of lower lip pits, cleft lip with or without cleft palate and cleft palate alone.
Identifier: DOID:0060239
Synonyms: Cleft lip and-or palate with mucous cysts of lower lip; Lip pit syndrome; LPS; PIT; VDWS
Parent terms: is a syndrome; is a cleft palate; is a Cysts; is a Multiple Abnormalities; is a cleft lip
